# GOMF_THIAMINE_PYROPHOSPHATE_BINDING

Organism: Mus musculus
Source: MSigDB 2026.2.Mm, GO molecular function

thiamine pyrophosphate binding

Members (8):
Ogdh, Ogdhl, Dhtkd1, Ilvbl, Tkt, Tktl2, Hacl1, Tktl1

Exact source: GO:0030976
